Organism: Drosophila melanogaster
Source: Gene Ontology annotations
Aspect: biological process
Evidence codes: IEA electronic annotation

Genes annotated directly (2):
- boss (bride of sevenless): involved in, IEA
- mGluR (metabotropic Glutamate Receptor): involved in, IEA

GO term: adenylate cyclase-inhibiting G protein-coupled glutamate receptor signaling pathway
An adenylate cyclase-inhibiting G protein-coupled receptor signaling pathway initiated by glutamate binding to its receptor, and ending with the regulation of a downstream cellular process.
Identifier: GO:0007196
Synonyms: adenylate cyclase-inhibiting G-protein coupled glutamate receptor signaling pathway; inhibition of adenylate cyclase activity by metabotropic glutamate receptor signaling pathway; inhibition of adenylate cyclase activity by metabotropic glutamate receptor signalling pathway; metabotropic glutamate receptor, adenylate cyclase inhibiting pathway; metabotropic glutamate receptor, adenylyl cyclase inhibiting pathway
Parent terms: is a adenylate cyclase-inhibiting G protein-coupled receptor signaling pathway; is a G protein-coupled glutamate receptor signaling pathway
